Compound: RUTIN
Species: Homo sapiens
Database: DSigDB
Evidence: PubChem bioassay activity

Targets (11):
- ALPI (alkaline phosphatase, intestinal)
- DLD (dihydrolipoamide dehydrogenase)
- EIF4H (eukaryotic translation initiation factor 4H)
- ESR1 (estrogen receptor 1): Potency 29.8493 uM
- GAA (alpha glucosidase): Potency 3.1623 uM
- GFER (growth factor, augmenter of liver regeneration)
- GSK3B (glycogen synthase kinase 3 beta): EC50_uM 27.96 uM
- MPI (mannose phosphate isomerase)
- PABPC1 (poly(A) binding protein cytoplasmic 1)
- POLB (DNA polymerase beta): Potency 8.9125 uM
- POLK (DNA polymerase kappa): Potency 23.7781 uM
